Organism: Homo sapiens
Source: ChEA3 tissue library, fibroblast
Content: genes co-expressed with the factor in samples of this tissue

Co-expressed genes (300):
RPL26L1, PHPT1, STRADA, RP5-1063M23.3, NDUFB8, TIPIN, ATP5PO, RP4-657E11.10, SMUG1, ST7L, MTND3P25, MRPS18C, NRM, UROD, ARSK, SURF1, PSMG3, MRPL32, AC098614.1, RP11-586D5.3, MDH1, ACBD6, PRR34, SLC25A15, FAM9B,
RPL15, PSMB1, GSTA4, MED10, HMGB3P20, ATP5F1C, CDC123, PWP1, RPL29P33, PSME1, ZC3HC1, ATP5PB, PSMB3, SMIM30, PSMB5, NDUFV2, NDUFV2P1, FAM229B, OST4, EEF1A1P2, GSTP1, DGUOK, PSMA6, SF3B6, SMIM26,
WASHC3, PARK7, PHF11, MTCO1P6, SNRPD2, NOP10, MTCYBP19, AMD1P2, RP11-500M8.7, NAA20, ROMO1, CCDC28B, NDUFB9, NDUFA12, ATRAID, AC013262.1, SKP1, PRDX1, SRI, MPV17, TMEM126A, PSMA4, POLR2G, MRPL36, PSMA3,
SSBP1, FLAD1, NDUFAB1, MRPL55, CHP1, DYNLL1, COX14, ATP5MC1, EIF3I, CCDC167, LSM10, LAMTOR5, GNB5, BSCL2, TMEM14C, CNBP, IFITM9P, SUMO1, SOCS5P3, TRIAP1, LDHB, TSPYL1, PSMB6, SNRPC, PSMA5,
GTF2H2B, COPS6, IFT25, MRPL22, Z97634.3, RP11-64K7.1, DNAJC8, TMEM256, ATP5MC2, TMEM147, QRSL1, NDUFB3, TIMM23, PNKD, AC079248.1, S100A11, RP4-604A21.1, PSMA1, ACAT2, HAUS1, CDC26, NHP2, PRDX3, CIROZ, APOBEC3D,
RPS26P56, PSMB4, EMC4, COX6B1, PDHB, NEDD8, NDUFB4, PTRHD1, LAMTOR2, ATP5PF, RP11-1110J8.1, MRPL39, GPR26, MRPL18, MRPS24, CH507-9B2.3, UBB, COA3, TMEM179B, EXOSC1, COMMD3, NDUFB10, EXOSC7, MED11, LSM1,
USP29, MRPL9, SDHB, NDUFS5, NDUFS4, TAF9, NDUFA13, PSMD10P2, SDHD, NDUFA8, RP11-234B24.6, PDZD11, DPY30, HIGD2A, NDUFC1, ABCA17P, RP11-196I18.3, SKIC8, IFITM3, IARS2P1, SDF2, DAD1, AKR1A1, MMADHC, COPS5,
PET100, RP11-849F2.10, MRPL43, EEF1A1P25, HSPE1, PEBP1, OCIAD2, RPL5, DPCD, RP11-1113L8.6, MGST3, ATP5ME, RPS14, PACRG, TMEM141, APOBEC3C, PIP4K2A, PRDX2, EMC6, RP11-529J17.3, CUEDC2, RAP2B, ABRACL, C11orf98, ANXA2,
COX4I1, RP11-572P18.1, MRPL27, MGST1, SLIRP, MRPL40, TOMM6, ARPC3, BLVRB, ARL2, RP11-74M13.4, VPS45, COX6A1, ACP1, C6orf62, MRPS15, MTCH2, PSMD10, DCD, MYL12B, SNRNP40, EXOSC5, RP3-461F17.3, RPP21, ZNF706,
FAM231D, CAPZA1, LYL1, CH17-125A10.1, NBDY, HIKESHI, SH3BGRL3, RP4-612B15.2, NOSIP, RPS13, PPP1CB, LAMTOR4, NDUFS8, FCRL2, FMO9P, SAR1A, TMEM208, DUSP11, PMF1, TTC1, ITGA2B, SRP9, PSMA2, PSMG2, MRPS18B,
CYSTM1, NDUFAF1, AC004076.7, SCP2, DAP3P2, TRPT1, ECH1, TPI1, RPL7, CSNK1A1, EIF2S3, TMEM205, CSTPP1, MRPL10, CIAO2A, S100A10, UBL7, TMBIM4, LSM12, COQ10A, ZMAT5, TPST2, CYP4F62P, RP11-288E14.2, PAIP2,
FAM32A, TECR, PTEN, UQCRH, ESD, RPL12P41, C1orf56, RPL21P5, SPCS1, UXT, IFTAP, CHMP4A, NRBF2, AC006509.7, IFT43, RP11-74B21.1, SDHAF3, CAMTA1, COPS4, ATP6V1G1, STYXL1, PFDN5, TMEM258, SDR42E1, MORF4L2

Transcription factor: THYN1 (thymocyte nuclear protein 1)
